MSANTD3 (Myb/SANT DNA binding domain containing 3)
Homo sapiens, ChEA3 tissue library, other lower GI

Content: genes co-expressed with the factor in samples of this tissue

Co-expressed genes (300):
EDA2R FRMD6 XPOT PRRX1 MOSPD1 ZMAT3 PHTF2 GOLGA7 LOX RND3 RECK MTMR2 RAI14 LRP12 FAP HTR2B DDR2 VEGFC BAG2 NR2F2 DUSP7 ASAP1 SEPTIN11 MINAR1 TEAD1
WASF3 PXK KCND2 ANTXR1 SYT11 DSEL C1QTNF7 ACVR1 STS GPNMB SLC7A11 MMGT1 PCDHGB2 LATS2 PCDHGA2 FGF7 ZNF281 TPM4 BICC1 CDK2AP1 ALDH1L2 SYPL2 LPCAT2 TNFSF4 CALU
PCDHGB1 HOXD10 PCDHGB7 PPM1AP1 DIPK1A CLMP AC012065.5 OXTR TSLIG3A FAM171B SPIRE1 SPOCK1 KIF26B GJA3 RP11-730A19.9 TNFRSF19 PCDHGA9 MTND4P14 RHOQ EHD3 IKBIP DRAM1 PCDHGA12 PCDHGA11 RHBDD1
SPOCD1 MBNL2 RAB23 COPS8 SRPX2 PDGFC S1PR3 LTBP2 RP11-598P20.3 F2R SOCS5 AC008522.1 TFAP2C DYRK3 HTR1B RP11-111F5.2 EIF5A2 PCDHGA7 FGF2 UBQLN2 PRNP CLIC4 DKK3 CD109 STX2
LRCH2 MKX PCDHGB5 TIMP2 PCDHGA3 ADAM12 TRAM2 FBXL7 TAF9B SCN8A SETD7 THBS2 PANX1 HS3ST3A1 TMEM185B DGKI WNT5A NETO1 SRP68P3 PCDHGA4 INSYN2B POGLUT2 ASPH RBPJ ARHGAP24
PARVA ITGAV CAP2 TMEM39A VAT1L LAMA1 PTGFR LOXL2 PRRG1 BACE1 FAM43A ADAM9 AHRR ZKSCAN8 WDR47 C21orf140 SPART CTA-253N17.1 DUSP10 CFAP97 PDCD1LG2 GARS1 NSMAF RP11-310H4.6 LPAR1
GPR137B NT5E UBASH3B GBE1 MED1 SLC2A10 COL8A1 VAX2 NUDT11 TGFBI FOXJ2 FOXL2NB PLBD2 ZNF697 VGLL3 MAP1LC3B ARF4 CUL4B LAPTM4A GPR176 CNNM1 DIRC1 PCYOX1 DOCK11 KDELR3
FYTTD1 SERINC3 SNAI2 RP5-878I13.2 SH3BGRL C14orf132 KCNK2 ANGPT1 FKBP14 MID2 MED20 SERINC4 KLF17P2 FBLN5 SRR FMN2 IRS1 AXL SLC36A4 SAMD14 GLRB SHC3 SPATA31H1 CYP2F2P TMEM47
KLF7 DCBLD2 UBLCP1 SACS POLR2M RBMS1 RANBP9 MORF4L2 FNDC3A RP5-1142J19.2 ADAM17 TWSG1 FIGN GSK3B PATE2 NALF1 IRX2 C5orf22 BDKRB2 ITGA11 PXDN MBTPS2 ULBP2 RP11-589M4.4 DCTN4
STC2 AZI2 MDFIC PSMD5 SPRED2 MTMR6 DPYSL2 CALD1 SENP1 UBXN2B PDE7B GABRA5 MPZL1 RP11-114F3.5 ARHGAP23 GLI3 AC005154.8 RAB32 NUAK1 RPLP1P13 KRTAP1-5 CSMD2 ADAMTS12 QPCT ATMIN
GID4 ZNF449 OPN1SW ELOVL4 RP11-269G24.7 RBFOX2 KLHL29 TRIM5 PCDHGB3 FADS2 SLAIN2 ETV5 HACD4 PEAR1 CDH13 TIPRL DPY19L2P5 CDK14 SPMAP2L VAMP3 CTD-2010I16.1 CNRIP1 SHANK1 PRKCA RIMOC1
MARCKS WNK1 PPP2R3A ELOVL5 SPMIP4 ERMP1 COX7CP1 FILIP1L GATAD2B OLFML2A PSD3 PWWP3B CEMIP CSGALNACT2 BPNT2 KCTD7 CDK19 WWTR1 RP11-72M10.4 KCTD10 OSTM1 CITED2 SCRN1 MMP2 EPAS1
